Organism: Homo sapiens
Source: Harmonizome dataset GAD Gene-Disease Associations
Set type: disease
Association: gene-disease associations curated from genetic association studies
Measurement: genetic association by data aggregation from genome-wide association and other genetic association studies

Genes (46):
ABCB1, SREBF1, PPP1R17, LDLR, LEPR, CYP2C19, FABP2, ACE, LRP5, ACACB, CYP3A4, UGT1A1, ITIH4, LRP2, CYP7A1, PON2, NPY, ABCA1, APOA5, APOB, HMGCR, PON1, PPARG, ABCG5, APOA1,
CYP3A5, PCSK9, LPL, ABCG8, MTHFR, CETP, SOD2, NPC1L1, CYP2D6, FABP4, LIPC, CRABP2, APOE, APOC3, SREBF2, ACACA, APOA4, SLCO1B1, GNB3, SCARB1, CYP2C9

Set: hypercholesterolemia
An increased concentration of cholesterol in the blood. (Human Phenotype Ontology, HP_0003124)
